deacetylase activity
Arabidopsis thaliana, Gene Ontology annotations

Catalysis of the hydrolysis of an acetyl group from a substrate molecule.

Identifier: GO:0019213
Parent terms: is a deacylase activity
Child terms with annotated genes: N-acetylglucosaminylphosphatidylinositol deacetylase activity (2); acetylornithine deacetylase activity (1); protein lysine deacetylase activity (17)
Aspect: molecular function
Evidence codes: IDA direct assay; IEA electronic annotation

Genes annotated directly (3):
- SRT2 (sirtuin 2): enables, IDA PMID:24424322
- HDA2 (histone deacetylase 2): enables, IEA
- HDA14 (histone deacetylase 14): enables, IDA PMID:29247559

Further genes annotated to more specific terms (17):
- AT2G27340 (N-acetylglucosaminylphosphatidylinositol de-N-acetylase family protein)
- AT3G58130 (N-acetylglucosaminylphosphatidylinositol de-N-acetylase family protein)
- AT4G17830 (Peptidase M20/M25/M40 family protein)
- AT5G08450 (zinc finger CCCH domain protein)
- HD1 (histone deacetylase 1)
- HD2B (histone deacetylase 2B)
- HDA05 (histone deacetylase 5)
- HDA08 (histone deacetylase 8)
- hda10 (histone deacetylase 10)
- HDA15 (histone deacetylase 15)
- hda17 (histone deacetylase 17)
- HDA18 (histone deacetylase of the RPD3/HDA1 superfamily 18)
- HDA3 (histone deacetylase 3)
- HDA6 (histone deacetylase 6)
- HDA7 (histone deacetylase7)
- HDA9 (histone deacetylase 9)
- SRT1 (sirtuin 1)
